Organism: Homo sapiens
Source: Enrichr library Rare Diseases GeneRIF Gene Lists
Set type: genes associated with a disease
Resource: https://www.ncbi.nlm.nih.gov/gene/about-generif

Genes (20):
ACE, AKT1, CFTR, EGF, F12, F2, F3, F5, F8, GGCX, ITGB3, LOC353007, MIR494, MTHFR, PROC, PROS1, PTH1R, SERPINC1, TFPI, VWF

Gene set: Protein S deficiency
